Organism: Homo sapiens
Source: Alliance of Genome Resources disease annotations
Evidence codes: IAGP association of genotype and phenotype

Associated genes (1):
- PDCD1 (programmed cell death 1): implicated, IAGP

Disease: infantile onset multisystem autoimmune disease 4
An infantile onset multisystem autoimmune disease characterized by onset of various autoimmune diseases in early childhood that has material basis in homozygous mutation in the PDCD1 gene on chromosome 2q37.
Identifier: DOID:0061163
Synonyms: AIMTBS; autoimmune disease with susceptibility to mycobacterium tuberculosis
Parent terms: is a autosomal recessive disease; is a infantile onset multisystem autoimmune disease; is a tuberculosis
